Organism: Homo sapiens
Source: Gene Ontology annotations
Aspect: biological process
Evidence codes: IBA biological aspect of ancestor; IC inferred by curator; IDA direct assay; IEA electronic annotation; IGI genetic interaction; IMP mutant phenotype; TAS traceable author statement

Genes annotated directly (6):
- SMG6 (SMG6 nonsense mediated mRNA decay factor): involved in, TAS PMID:16507993; IC PMID:22011238
- TNKS (tankyrase): involved in, IDA PMID:9822378
- ATM (ATM serine/threonine kinase): involved in, IGI with POT1 PMID:26586433; IEA
- TERF2 (telomeric repeat binding factor 2): involved in, IMP PMID:19864690; IDA PMID:23685356; IBA
- SMG5 (SMG5 nonsense mediated mRNA decay factor): involved in, TAS PMID:16507993
- POT1 (protection of telomeres 1): involved in, IGI with ATM PMID:26586433; IBA

Further genes annotated to more specific terms (39):
- DCP2 (decapping mRNA 2)
- HNRNPA1 (heterogeneous nuclear ribonucleoprotein A1)
- ATR (ATR checkpoint kinase)
- CCT7 (chaperonin containing TCP1 subunit 7)
- PML (PML nuclear body scaffold)
- PARP3 (poly(ADP-ribose) polymerase family member 3)
- TENT4B (terminal nucleotidyltransferase 4B)
- TINF2 (TERF1 interacting nuclear factor 2)
- HNRNPD (heterogeneous nuclear ribonucleoprotein D)
- TNKS2 (tankyrase 2)
- TCP1 (t-complex 1)
- NAT10 (N-acetyltransferase 10)
- CCT2 (chaperonin containing TCP1 subunit 2)
- CCT8 (chaperonin containing TCP1 subunit 8)
- PTGES3 (prostaglandin E synthase 3)
- TERF1 (telomeric repeat binding factor 1)
- CCT3 (chaperonin containing TCP1 subunit 3)
- EXOSC10 (exosome component 10)
- PINX1 (PIN2 (TERF1) interacting telomerase inhibitor 1)
- CTC1 (CST telomere replication complex component 1)
- ACD (ACD shelterin complex subunit and telomerase recruitment factor)
- FBXO4 (F-box protein 4)
- HNRNPC (heterogeneous nuclear ribonucleoprotein C)
- PARN (poly(A)-specific ribonuclease)
- PIF1 (PIF1 5'-to-3' DNA helicase)
- HSP90AA1 (heat shock protein 90 alpha family class A member 1)
- TP53 (tumor protein p53)
- CCT4 (chaperonin containing TCP1 subunit 4)
- CCT6A (chaperonin containing TCP1 subunit 6A)
- DKC1 (dyskerin pseudouridine synthase 1)
- STN1 (STN1 subunit of CST complex)
- NAF1 (nuclear assembly factor 1 ribonucleoprotein)
- TEN1 (TEN1 subunit of CST complex)
- CTNNB1 (catenin beta 1)
- XRN1 (5'-3' exoribonuclease 1)
- GNL3L (G protein nucleolar 3 like)
- WRAP53 (WD repeat containing antisense to TP53)
- CCT5 (chaperonin containing TCP1 subunit 5)
- HNRNPU (heterogeneous nuclear ribonucleoprotein U)

GO term: regulation of telomere maintenance via telomerase
Any process that modulates the frequency, rate or extent of the addition of telomeric repeats by telomerase.
Identifier: GO:0032210
Parent terms: is a regulation of telomere maintenance via telomere lengthening; is a regulation of DNA biosynthetic process
Regulates: regulates telomere maintenance via telomerase
Child terms with annotated genes: negative regulation of telomere maintenance via telomerase (22); positive regulation of telomere maintenance via telomerase (23)
